Compound: PD001173
Species: Homo sapiens
Database: Probes & Drugs

Targets (7):
- FTL (ferritin light chain): biochemical pActivity 4.3
- TUBA4A (tubulin alpha 4a): biochemical pActivity 4.31
- BCHE (butyrylcholinesterase): biochemical pActivity 4.08
- XDH (xanthine dehydrogenase): biochemical pActivity 4.15
- PHKA2 (phosphorylase kinase regulatory subunit alpha 2): biochemical pActivity 4.5
- RORC (RAR related orphan receptor C): biochemical pActivity 4.45
- MAPT (microtubule associated protein tau): biochemical pActivity 4.75
